Organism: Homo sapiens
Source: Harmonizome dataset Allen Brain Atlas Adult Human Brain Tissue Gene Expression Profiles
Set type: tissue
Association: gene-tissue associations by differential expression of gene across tissues
Measurement: gene expression by microarray

High expression (707):
DPT, SYCP2, BMP8A, HDAC4, HYMAI, GOLGA6L1, FGF18, VSTM2A, HPSE, GOLGA8CP, BMP8B, TENM2, SACK1D, ITGA11, DCLRE1A, MYL3, CCL1, LAG3, CAMK2G, SLC25A25, DPY19L2, OR2L3, STX19, MOGAT1, PTGR3,
ENTREP2, DPP4, MAP3K13, SLC39A14, CRHR2, NCKIPSD, SRL, HIVEP2, TPTE2P6, LYSMD4, SLC4A9, RHBDL3, LITATS1, SGCG, POTEF, DPP8, VIPR2, ATP2B2, GPR161, CEMIP, IGFL4, GOLGA6L9, PRMT7, EEPD1, TRPC3,
PLAGL1, LMTK2, CHGA, MAT2B, VWA2, OR2L8, LMOD3, TRERF1, PXYLP1, TRIM54, VCX2, SLU7, OXGR1, ANKRD16, GABRA1, NCOA3, LRRK2, MEF2A, LRRC28, VWDE, RCN3, STOX2, BHLHE40, CAMTA1, GOLGA2P3Y,
VCX, PXDNL, IGFBP2, FAM24A, GPR21, TMEM215, IGFL2, CNTNAP5, SLC25A12, CD177, CNTN5, BEAN1, SLC16A7, PDS5B, PPL, OR2L2, OR2M5, JAK2, LAMA3, STAC2, PNMA3, NPHP4, BID, EDNRA, GOLGA6L5P,
NECAB3, SERTAD4, P4HTM, CYFIP1, PTGIS, LOC283788, JDP2, TRMT2B, ANAPC4, ENTPD4, PCDH7, ETV4, AMMECR1, DPY19L2P2, MIAT, CENPBD1P, MRPL16, PLEKHA6, KIF15, KCNAB3, C17orf100, LOC728819, EMILIN3, FAM217B, VSTM1,
SLC25A37, EFNA5, HEXIM1, GPCPD1, PTGS1, KIF5A, LOC200726, TMEM127, PXDN, PLEKHA5, EXTL2, CMYA5, MICA, TBX1, NEGR1, MDGA2, TBCC, RAI1, NAALAD2, DDHD2, IER5, SLITRK3, EIF4E1B, FBLN7, MOSMO,
IL7R, BOD1L1, PRB2, UNC5CL, SLC24A4, PARM1, SCN10A, TAS2R9, LUZP1, PTTG3P, COXFA4, GDPD1, MIR600HG, PTCHD4, TRIM44, SOST, MATN4, PRMT8, SKIDA1, CTNNAL1, RHOV, ALOX12P2, SUGP2, DCTN1-AS1, POU6F2,
OXCT2, PPA2, LRRC20, MIR31HG, FAM216A, NIM1K, DOK2, GLS2, ZBTB21, TSPAN13, NXNL2, LRRC4C, LINC01102, SLC44A5, PCNT, ELFN1, CRTAC1, ASB13, ATP8B1, OR52K2, SCN1A, DHX33, PLXDC1, PDIA5, C1RL,
PDP1, PTTG2, KIAA1217, SEPTIN7P2, AVPI1, FBXO33, LOC728637, GCC2, EYA4, CBX7, MDH1, SPAG6, THYN1, RABL2A, COX7A1, IL6R, PTTG1, TUBGCP5, HRC, TIAM2, IL36B, ROR2, F8A1, CDC42EP3, MCRS1,
IDE, DRC4, PRH2, CTSA, KLHL42, GREB1, STKLD1, MRPL33, SLC38A11, ST3GAL6, ARL4D, SCRT1, IFT172, KREMEN1, SLC25A36, LOC100133150, SLC24A2, SSX2IP, NR3C2, SEMA7A, ATP6V1B1, OR2M3, TCAF2, SPAG7, MTUS2,
CNNM1, EIF4A2, RORB, BTBD8, GOLGA8O, RP9, STRBP, KIF7, PRR4, NT5M, FAM20C, ARL4C, MIS18BP1, BRINP1, DCBLD2, MTFP1, SCN1B, KRTDAP, ARHGEF18, CCDC40, BMAL1, INSM2, CARS1, TTC39C, ABHD17AP4,
PRB1, TAFA2, MAFB, FNDC4, POU6F1, FBXO9, LRRC4, SV2A, ASAP1-IT1, FLRT3, FCRLB, PLEKHH2, OSBP2, SPTSSB, PRRT3, CDKN2C, PRPF19, MCF2L2, ATP1A4, GRHL2, TAS2R10, CAMTA2, LOC730234, MTHFR, SLC25A5,
RERE, WNT2B, ABCF2, STK36, STARD10, TRAF7, KCNA2, CARD9, PAPSS2, GLB1L3, WDR4, PHAX, ANKRD62, MGC16025, PIN4P1, DLG5, SYT6, H4C9, PNMA6A, STX6, KIF5C, OR2L13, RNF6, FOXP1, FAM209A,
LOC493754, FGF12, CCNI, BBS1, GPR61, GK, N4BP2L1, SNX21, CNST, TDRD1, PDZRN3, PLEKHM2, TNNI3K, NIF3L1, DYNC2I1, JAKMIP2, PDE4A, AHSA1, AIFM3, ARHGEF7, L3MBTL3, FOXK1, MYSM1, ACSL3, SLC45A4,
TRPM2, PGBD4, OSBPL6, SORL1, SEMA6D, EMX1, MYBBP1A, FAM168B, MTR, NTNG1, COQ10B, RELL2, SLC29A1, KCNIP2, LOC100131943, BARD1, ZSCAN31, RFPL3, PKD2L2, PNMA5, PCDH11Y, GSTA3, MAEL, SBNO2, SLC43A1,
MARCHF11, CORO6, CMKLR1, ZYX, DDX28, TCEAL6, TSHZ1, LRRC23, MOAP1, CLCN4, CKAP5, PPP3CC, CUX2, OR2AK2, FSTL1, SMIM13, BIN3, PPARD, CEP152, LINC00515, ANKH, RPSAP9, PCDH11X, RFPL1, TCOF1,
LOC440895, ABCB10, CAPN14, P2RX6, NDUFAF5, LOC100294362, NME5, CCDC146, GOLGA1, ANKRD34C, RASD2, KCNMB3, MRPS30, ZSCAN12, UBL7, AOPEP, AFAP1-AS1, SERGEF, OPRD1, LRP5L, OR1N2, NOP2, VPS37A, KNG1, TAF1D,
FES, ZNF25, MSRB3, KAT2A, PKNOX2, FAM3C, AEBP2, PRKAB1, RACGAP1, SLC12A5, SIX4, UBP1, ICA1, CRMA, PTH1R, IFT43, MOK, DHRS11, EPHB4, FMN2, NME7, UBA5, KCNH4, ERC2-IT1, PER1,
SHROOM2, MYO15A, ECM1, CFAP36, NPY2R, GSAP, PJVK, SEMA3E, ZNF697, SPATA2, NDUFB9, CUX1, TC2N, LTV1, TNNC2, DDX24, RTKN2, DNAJC5G, ZBTB38, CNOT8, FBXO16, SLC12A8, RAB11FIP2, HS3ST4, NR2F1-AS1,
VSIG2, ACTR1B, RGS7, LGMN, HECW1, N4BP3, STAMBPL1, PITPNM1, SOSTDC1, OGFR, NUF2, GSTA2, LINC00342, FAM110A, ATP2B3, SETD7, NPAS1, PRPS2, CDS1, TMEM38A, CCDC47, KIF16B, POTED, SDR16C5, TRHDE,
GTF3A, AKAP7, PGK1, FBXO32, BCL7B, FYRD1, NUDT9, EGR1, MPP1, DLGAP2, PATE2, BMERB1, SNCB, ECSIT, ARL3, LOC100128108, BORCS6, DUSP8, SLC25A5P1, FGF13, LYRM7, PLAUR, COX5A, IL17RC, UBE2Q2P1,
GABARAPL3, PIGL, TSLIG1, NR1D2, SOCS2, HR, PNKD, OSBPL5, PFAS, WDPCP, CCNB1IP1, CEACAM7, SOHLH2, DTWD2, TBC1D30, CICP22, GTF2A1, PFKP, GABRG2, PRDM8, TTC21A, MKNK1, ACSL6, UNC13C, HTR1B,
RMC1, STX8, CD163L1, KRTAP5-AS1, EFR3A, STAG3L4, POGK, RAD54B, RSKR, ZMAT4, JMY, RPSAP15, SPAG5, IMPA1, LOC100288893, BBS7, ANTXR2, ARID5B, LNP1, ING1, SLC5A6, PRINS, COL5A1, UNC13B, SOHLH1,
DMKN, YOD1, ENTPD3, DYNC2H1, KLHDC2, BCL3, ASPNAT, TSPYL1, FAXC, ZDHHC17, TTBK1, ERLEC1P1, KCNS1, TBR1, EFCAB7, PTPN5, SESN2, HECA, PVR, FAM13B, KCNT1, PASK, GOT1, B3GNT9, ABHD13,
SLC4A1AP, DQX1, IMPDH1, BTBD6, GLS, CDYL, VPS36, ARC, BICDL1, HTR1F, PIK3R4, LINC01106, PDIA6, MACROD1, LOC401357, ESRRG, DAPK1, CYTH2, SEPHS2, AHSG, PPARGC1A, DCLK1, DAPK3, RANBP2, DSCAM,
SH3RF2, CHIC1, AP1AR, RPSAP52, RAB4B, OPRL1, SLIT2, RP9P, WFDC2, RSPO2, MAN1C1, SLC30A4, COPS7A, LYPLA2, ARHGAP32, CAMKK1, GAA, RTN2, ANKRD26, GNL3, ARHGAP10, NFAT5, PIGB, AFF1, TMEM177,
MAGEC3, PIP4K2C, WSB1, GABARAPL1, MBL1P, CFAP263, DOCK3, CALML3, ATXN7L3B, NAP1L2, PSMD3, SPAG16, PRMT9, H2AZ1, NDRG3, SULT2B1, UTP3, TMEM14A, GABRG3, PIM3, SLC17A5, KBTBD8, WDR19, TTC28, LOC728743,
SPEF2, NCOR2, PDIK1L, UCHL5, HSPA12A, DEPDC1B, RFX8, CHML, ARHGEF12, PBX1, DIP2A, NEB, CENPV, B3GLCT, C17orf75, DENND4B, ITPK1, DUS1L, PPM1A, ARIH2, ZNF496, MOSPD1, ANKRD20A7P, RB1CC1, TTC9,
NIPAL2, HMG20A, TMEM74B, SRPK1, KYAT1, MYO5BP2, LOC389332

Low expression (829):
SLA, IL33, LRRC36, LPL, ZNF572, ZCCHC12, SULF2, TLL1, FGGY, CNN3, POLR2L, ROBO1, MGST1, AMIGO2, SYT9, STK17A, TG, MIR99AHG, ZNF229, TRAF3IP2, ALDH9A1, ACSM5, TXNRD3, NKAIN4, PGM5-AS1,
C6orf52, AK7, OAZ3, KNCN, S100A13, S100A16, C1S, APOM, SUMF1, NRL, AXL, ZFP69, KRT1, ATP1A1-AS1, ARHGAP12, GINS2, WTIP, IL17RD, ICAM3, ARHGAP5-AS1, ZNF219, PLPP4, TRIL, PSME1, EPHX1,
PKIB, FCGBP, CD302, TCF7L1, CBLN1, FZD1, SKAP1, TWIST2, APOE, TUBB2B, NFATC1, MYH15, PRSS12, PPDPF, STK32B, FXYD1, AK4, GATM, BANF1, ERBB2, RAVER2, LOC440934, TDRG1, SERPINI2, KCTD12,
OBSCN-AS1, PPARA, CCNB3, SNAI2, TIMP1, CXCL8, EFEMP1, IQGAP2, ANKRD6, DDAH2, STMND1, SCML4, ARHGEF40, ZNF845, SLC44A3, NSMCE1, TMT1A, MYLK3, LILRB1, ARHGAP28, EXOC5, MTARC1, CAPSL, MS4A6E, CGAS,
AHNAK, TPO, LINC00260, CD83, MASP1, SNTB1, ONECUT1, KRT34, PLD6, P2RY6, SPI1, CAPG, ZMAT1, SUGCT, EDNRB, PCBD1, SNX2, SAMD9L, TRIM6, PLSCR4, APOO, TMEM238, CARD11, PTCH1, MLC1,
HCK, EMP3, ZDHHC12, FLJ38379, PDE6H, ZNF285, LETR1, ZFAND3, TMEM176A, ACOX2, CHDH, LOC100133211, DSEL, IL17RB, MYORG, PEA15, SH3PXD2B, ZNF765, WFDC1, ZNF701, SLC2A10, TRIP6, SLC16A9, ECHDC3, CPNE2,
CBFB, SLC44A2, MESD, SCUBE2, PPP2R3B, IPO8, TIMM8B, LOC149351, DENND2B, ASS1, POU4F1, ZNF93, RAB8A, FERMT2, PPP4R4, ETNPPL, RABL3, KIF12, APRT, PLPP3, FCGR3B, TIMP4, CCBE1, VANGL2, CHST14,
LRRC3B, GPR143, SLC19A1, FNBP1L, SOX9-AS1, MTSS2, CNGA3, S1PR1, MYOM1, ASPG, SULT1C4, KIF26B, BCHE, TST, BCL7C, LYPLAL1, FOLR1, TGFBI, ZNF610, FAT1, IKZF1, C3orf52, IFI27L2, DCAKD, RRP7BP,
LINC03042, RAB29, ZNF844, AK3, CCDC112, RSPH14, KANK1, SLC25A1, MEGF10, PCSK5, MAPK3, LINC00977, ZAP70, ELOVL2, BCL2L13, LOC642852, APOBEC3F, PNRC2, NECTIN2, CALD1, LRRN2, COL22A1, RAB34, SLC7A3, CCDC148,
TTC38, DAPL1, COG5, PLTP, PLIN5, CRYGN, PYGL, CIDEB, NDST4, FABP5P3, SPMIP8, ZNF350, FOXN3-AS1, KLK5, CIB2, DNAJC24, TDRD5, LOC439933, PCDHGC3, OBSCN, CD63, GPC6, KRT17P5, ABLIM3, SYCE3,
TMEM164, UBA52, PON2, PON3, SHCBP1, RHOD, MARCHF8, FIBIN, LPP, WBP1, SYNE3, ACSF2, SCIN, BBOX1, SEL1L2, CD99P1, NECAP2, PREX2, NHERF1, PDGFB, PAX2, DAND5, OTOS, TSPAN2, GLIPR2,
KAT2B, TFDP2, C1R, ATP6V0A4, NANOS1, DDO, SMPDL3B, SERF2, MOV10, EPHX2, PLEKHO2, RAB13, RBP1, C3orf70, IQCK, CADM1, C11orf65, IGFN1, ALDH6A1, GJA1, DENND2D, NDRG2, LRRC8E, NXN, RAB39A,
OPRM1, AKAP14, KCNN3, HBG2, TMEM176B, TTC23, CHRDL2, TEAD1, STX2, ASCL2, LIX1L, AIFM2, EGF, PAXIP1-AS2, LOC100240735, GTF2H3, SPINK6, ANXA2, TLR7, MSH5, TAF9B, TRIM27, TACR2, PTPN23, PHF10,
POFUT3, GCAT, HSBP1, NPHS1, ADAM29, FKBP10, RPGRIP1, YAP1, CYB5R1, TSPAN4, STUM, SAMD4A, VDR, CD99, TTPA, MXRA8, GALR2, LYPD1, TMEM256, SARDH, RNASE4, RHCE, PTN, ZNF790, FREM3,
TFPI2, DPH5, KDM1B, CCDC8, DIAPH3, RIBC1, GRIN2D, GABRQ, CRYBG1, RAB32, MYL5, EPS8, CKLF, FGFR1, CCDC77, TNFRSF11A, NADK2, GTF2F2, HOXA2, APH1B, EIF4EBP1, ACOT12, TCEA3, NHSL2, CYP4V2,
SUCO, GSG1, GNA12, ETFB, RCN1, BOC, RHPN2, AGT, CALCR, ATP8B4, TMX1, FABP5, SPMIP4, WNT7B, PDLIM5, PLA2G12A, ABHD4, SPATC1L, RHPN2P1, TSPAN18, PPP2R1B, SMARCD3, PRDX4, TPPP2, WFS1,
PTPN6, CALB2, ATP1B2, C1orf54, LTC4S, TLCD1, ACTBL2, DHRSX, CEBPA-DT, MAML2, HOGA1, SPTSSA, BCL6, RTP5, KLK10, SPC25, CLEC2D, MDGA1, SRGAP1, DUSP13B, CYP2J2, CARMIL3, PHPT1, PTTG1IP, LINC00205,
PHEX, GSTM2, PLXNB1, ZNF480, DBI, FAH, NEUROG2, ARRB1, SYTL4, SSPN, OR1F1, ZNF471, ADI1, ERLIN2, ROM1, FZD2, CFAP47, FABP7, CHAC2, DENND2C, HBG1, SYNRG, TSPAN12, ZDHHC14, SMIM30,
CXCR4, GPRIN2, C16orf89, DDIT4L, PCBD2, KPNB1, MCUR1, SLC26A5, SGCB, NCSTN, SELENON, SOX9, NCKAP1L, HEY1, CYBRD1, ITGB4, SCN9A, COMP, ALKAL2, LINC00938, CELF6, CCSER2, GSTM2P1, TRAPPC3L, ARFGEF3,
ZBTB20, TMEM207, NXT2, MARCO, GLIS3-AS1, PHF7, ARHGAP23, KCNK13, DMBX1, EOMES, MAPKAPK3, SNRPD3, C6orf118, CASP1, HEPH, HTR2C, SVOPL, RSU1, HSD17B10, EFR3B, OPLAH, OTUD1, VBP1, PGM5, TGFB1,
OR4F21, GTF2IRD2P1, BMPR1B, PKIA, ZNF90, H2AC6, GINM1, MDFIC, ZNF320, ABCC6, RNF182, MYO1H, TMEM182, ANO10, CETN3, RD3, SGPP2, PLD2, THBD, PCED1B, LPAR4, PTCHD1, S100A14, HADHB, ATG12,
HVCN1, CAPZA1, PRKCD, DNM1P46, STYXL1, VAV1, CD33, TESMIN, TYMP, PLD4, LILRA3, RRP7A, LOC390705, FGFR4, PTGFR, DNAJA4, GDPD2, PARD3B, PLAC9, NELFE, RRAGB, FADS1, CROT, CLXN, PARVG,
SLC4A4, RUBCNL, CFAP300, VPS37D, KIRREL3, CACHD1, ADGRL3, ALDH3A2, TDRKH, DUSP9, ABCC11, PROC, LIMA1, APOBR, ECRG4, C9orf43, CHRM5, CHRNA4, TBCA, GABRG1, STT3B, ACADVL, RPN2, MT1X, GSTM1,
PYDC1, ARHGAP15, GARIN1A, LRRC37A6P, APOC2, CEBPA, GRB10, SALL4, TMC5, PTPRZ1, ACADS, KRABD4, VAT1L, LRRC2, FXYD3, ITGB7, PUM3, TLR3, SPATA1, PALD1, EFEMP2, SNHG5, ME2, GALNTL6, CASTOR1,
MGME1, SCPEP1, ANXA2P1, LDHD, PRKD3, LOC100131294, SAMD9, BTNL10P, FGL2, GPR35, LAMA1, KDM8, ARHGAP5, LRP10, OTULINL, TCF12, RIMKLB, PTPN7, ARHGAP6, NEK2, LGALS7, ZNF846, GALNT10, ZNF841, ZNF83,
CLEC7A, HPDL, NTF3, PINLYP, GPR37L1, CACNA1H, FGF2, RIT1, C5orf46, TFAP2A, VEPH1, AHCYL1, TAB2, CHST7, KRT6C, GCNT1, PRMT6, GARIN1B, INKA1, GPR137B, MR1, TRDN, MPZL1, SLC35F2, RPH3AL,
GJB2, NOD1, LYRM2, RNF135, PIGP, S100A2, SLC2A12, ARHGEF19, JUP, BNIP2, SMO, ELANE, AKR7A3, VOPP1, AKR7A2, SLC2A4RG, MGC16275, P4HA1, MT1F, GPC3, SLC1A3, DISC1, MED4, GNG12, SWI5,
MYB, GGACT, C1QTNF9B, IGFBP4, PGA3, SP5, G6PC3, FXN, ZNF581, ZNF678, B3GALT5-AS1, TLCD5, CEP83, MBOAT2, DNAJC3, ARHGAP19, ACACB, CNGA1, SGSH, NANP, SFRP1, CCDC196, GNA13, STEAP3, PPIB,
PGAP1, OR52E8, PRDX1, CCDC80, FBXL8, VAT1, LINC00471, HSD17B14, PLIN1, MTMR9LP, ZNF816, GPD2, SLC67A1, SMURF2, TMSB4XP8, DLEU1, PATL2, ZFP36L1, DYNLT1, LEPROT, HEBP1, MACC1, UFL1, FBLIM1, DMC1,
NUP93, EXD1, KRTAP12-4, MESP2, POM121L4P, THAP9, KIF13A, GRAMD2A, MEX3A, TMTC3, LCP1, SDF2L1, DARS1, OR2A5, FZD9, C5, ARHGAP31, RRAS2, HCST, TNNI3, NHSL1, OVCH1, RHOC, RPS26P11, CBL,
SLC35D1, MDK, LYN, SDC4, CIMIP6, ADAM10, HBM, CD6, DPH6, SFRP5, SOS1, RPL27A, CARD17P, KYNU, MSN, DCHS2, PYCR1, STAG3, PRODH2, KLHL30, PLXNA3, SSR4, CLDN3, SLC51B, ZSCAN5A,
GNG4, STK17B, SSR3, MRPS16, EFCAB3, LHX8, LOC100287590, GAB3, DRC8, PTGER3, HEYL, ATL3, CNTN6, EML3, TMEM167A, GPR176, SLC17A3, EQTN, NRTN, SLC7A11, PHKG1, MYL11, C12orf75, RPAP3, EFNA4,
MGC24103, CT45A3, CPNE3, ZNF177, ZNF253, DOCK7, TMEM52, HIBCH, SLC39A11, HES5, ALDOB, FBXO2, UNC93B1, DOCK9, SLC6A16, COMMD6, ANKRD13C-DT, ELMO2, FAM86B1, NFIA, ZNF486, IGF2BP2, DYDC2, C12orf60, LOC392145,
DDR2, TRH, CNOT12, GPR160

Gene set: cuneus, left, striate
